Cell type: Claupyr, Brain
Species: Mus musculus
Database: singleCellBase
Papers: DISC:a highly scalable and accurate inference of gene expression and structure for single-cell transcriptomes using semi-supervised deep learning
Tissue: Brain

Markers, PMID 32650816 (2):
Tbr1, Pcp4
